# Common Migraine

Organism: Homo sapiens
Source: Enrichr library DisGeNET
Set type: genes associated with a disease
Resource: https://www.disgenet.org

Genes (54):
LTA, HLA-DRB1, CALCA, PHACTR1, ATP1A2, DRD4, TPH2, ASTN2, LDLR, MTHFR, EDNRA, HCRTR1, MTHFD1, ACE, DDC, RAMP1, TGFB1, KCNA3, MAOA, HTR2A, CACNA1C, TAC1, SLC6A4, CACNB2, TNF,
BDNF, MGR1, MEF2D, SCN1A, ANK3, GFRA1, COMT, TBPL1, SOD2, CACNA1E, KCNN3, KCNK18, TRPM8, KCNB2, DRD2, CACNA1A, HCRT, TYRP1, GRIA1, FHL5, IL9, DLG2, SOD1, DRD3, PRDM16,
CCR2, UTS2, HTR2B, LRP1
